Organism: Gallus gallus
Source: Gene Ontology annotations
Aspect: biological process
Evidence codes: IBA biological aspect of ancestor; IDA direct assay; IEA electronic annotation; TAS traceable author statement

Genes annotated directly (4):
- ABCA2 (ATP binding cassette subfamily A member 2): involved in, IEA
- OVAL (ovalbumin (SERPINB14)): involved in, IDA PMID:6329659
- SPINK5 (serine peptidase inhibitor, Kazal type 5): involved in, IEA
- SPINK7 (serine peptidase inhibitor, Kazal type 7 (putative)): involved in, TAS PMID:7240208; IEA

Genes annotated directly: involved in, IBA (4):
PAQR8 JUN JUND PAQR7

Further genes annotated to more specific terms (77):
CALCR, YAP1, TFPI, SLIT2, STK39, PDE3A, KDM3A, REST, DDX5, RXRA, ESR2, TGFB2, RWDD1, WBP2, ZDHHC7, SSTR5, PPARGC1B, ESRRB, C1orf116, PGR, DDX17, NKX3-1, WNK4, GPER1, AQP1,
KLF9, YWHAH, EXFABP, OVALX, HSP90AA1, A0A8V0XAB0, ZMIZ1, PPARA, ZP3, TMF1, KDM4C, NEDD4, NR1H3, GOT1, A0A8V0ZGA5, SOX30, SLIT3, IL10, ZFP36L2, HNRNPU, UBR5, PARK7, RXRG, HSPA2, TRIP4,
TGFB3, URI1, FAM107A, NEUROD1, ABHD2, NR3C1, LOC419080, AR, GHRHR, PTGER2, VPS54, SRC, ATP1A1, POU4F2, ESR1, SLC12A3, HNF4beta, SLC2A1, PCK1, UBE3A, TFAP4, ANXA1, BPIFB2, TGFBR2, MED1,
ESRRG, PCK2

GO term: response to steroid hormone
Any process that results in a change in state or activity of a cell or an organism (in terms of movement, secretion, enzyme production, gene expression, etc.) as a result of a steroid hormone stimulus.
Identifier: GO:0048545
Synonyms: response to steroid hormone stimulus
Parent terms: is a response to hormone; is a response to lipid
Child terms with annotated genes: response to corticosteroid (30); response to progesterone (15); cellular response to steroid hormone stimulus (56)
